Organism: Mus musculus
Source: miEAA, miRBase Seed family mature

microRNAs (1):
- mmu-miR-3080-3p

microRNA set: CCUCGGG
